Compound: BETA-CARBOLINE
Species: Homo sapiens
Database: DGIdb

Targets (4):
- AURKA (aurora kinase A): DTC
- IDO1 (indoleamine 2,3-dioxygenase 1): inhibitor; GuideToPharmacology
- IKBKB (inhibitor of nuclear factor kappa B kinase subunit beta): DTC
- PIM1 (Pim-1 proto-oncogene, serine/threonine kinase): DTC
